Organism: Xenopus tropicalis
Source: Alliance of Genome Resources disease annotations
Evidence codes: IEA electronic annotation

Associated genes (1):
- actl6b (actin like 6B): implicated via orthology, IEA based on ACTL6B (Hsa)

Disease: developmental and epileptic encephalopathy 76
A developmental and epileptic encephalopathy characterized by early-onset, usually refractory, seizures, severely delayed global development, hypotonia, peripheral spasticity, and abnormalities on brain imaging that has material basis in homozygous or compound heterozygous mutation in the ACTL6B gene on chromosome 7q22.1.
Identifier: DOID:0112212
Synonyms: ACTL6B-RELATED RECESSIVE EPILEPSY; DECAM; DEE76; developmental delay, epileptic encephalopathy, cerebral atrophy, and abnormal myelination; developmental delay, epileptic endephalopathy, cerebral atrophy, and abnormal myelination; early infantile epileptic encephalopathy 76
Parent terms: is a early infantile epileptic encephalopathy; is a autosomal recessive disease; is a developmental and epileptic encephalopathy
